Organism: Drosophila melanogaster
Source: FlyEnrichr library GO Biological Process 2018
Set type: genes annotated to a Gene Ontology biological process

Genes (41):
- CG14270 (uncharacterized protein)
- CG32727 (uncharacterized protein)
- blp (black pearl)
- Tim17a1 (Tim17a1)
- Hsp60D (Heat shock protein 60D)
- Hsp60C (Heat shock protein 60C)
- CG34132 (uncharacterized protein)
- Roe1 (Roe1)
- Topors (Topoisomerase I-interacting protein)
- CG4520 (uncharacterized protein)
- tomboy20 (tomboy20)
- CG1409 (uncharacterized protein)
- CG12379 (uncharacterized protein)
- Pex12 (Peroxin 12)
- Pex2 (Peroxin 2)
- Tim17b1 (Tim17b1)
- CG11779 (uncharacterized protein)
- Pex6 (Peroxin 6)
- Tim17a2 (Tim17a2)
- Hsp60A (Heat shock protein 60A)
- Tim17b2 (Translocase inner membrane 17)
- Tom40 (Translocase of outer membrane 40)
- CG8531 (uncharacterized protein)
- ttm50 (tiny tim 50)
- CG1724 (uncharacterized protein)
- CG7382 (uncharacterized protein)
- Tom20 (Translocase of outer membrane 20)
- Pex1 (Peroxin 1)
- Tim13 (Tim13)
- Pex10 (Peroxin 10)
- CG8206 (uncharacterized protein)
- CG31229 (uncharacterized protein)
- tomboy40 (tomboy40)
- CG6878 (uncharacterized protein)
- ttm2 (tiny tim 2)
- ttm3 (tiny tim 3)
- Hsp60B (Heat shock protein 60B)
- CG7394 (uncharacterized protein)
- Tim17b (Translocase of the inner mitochondrial membrane 17b)
- Tim10 (Translocase of inner membrane 10)
- Tim23 (Translocase of inner mitochondrial membrane 23)

Gene set: protein transmembrane import into intracellular organelle (GO:0044743)
